# MST1/Stk4

Organism: Mus musculus
Source: PTMsigDB
Category: kinase substrate sites curated by PhosphoSitePlus

Substrates and sites (2):
- Nfkbia (nuclear factor of kappa light polypeptide gene enhancer in B cells inhibitor, alpha): S32; S36
- Stk4 (serine/threonine kinase 4): T387; T177; T183
